vein endothelial cell of respiratory system, lung
Homo sapiens, Human Reference Atlas ASCT+B tables

Located in: respiratory system venous endothelium
Organ: lung
References: Heitzman, E. Robert, Bedros Markarian, Ira Berger, and Edwin Dailey. “The Secondary Pulmonary Lobule: A Practical Concept for Interpretation of Chest Radiographs.” Radiology 93, no. 3 (September 1, 1969): 507–12. https://doi.org/10.1148/93.3.507.; https://doi.org/10.1148/93.3.507; Lynne Reid. “The Secondary Lobule in the Adult Human Lung, with Special Reference to Its Appearance in Bronchograms.” Thorax 13, no. 2 (June 1, 1958): 110. https://doi.org/10.1136/thx.13.2.110.; https://doi.org/10.1136/thx.13.2.110

Gene markers (9):
- ECSCR (endothelial cell surface expressed chemotaxis and apoptosis regulator)
- PLVAP (plasmalemma vesicle associated protein)
- CLEC14A (C-type lectin domain containing 14A)
- ACKR1 (atypical chemokine receptor 1 (Duffy blood group))
- NRF2
- NOTCH4 (notch receptor 4)
- PDZRN4 (PDZ domain containing ring finger 4)
- CLDN5 (claudin 5)
- MMRN1 (multimerin 1)

Protein markers (4):
- ACKR1 (atypical chemokine receptor 1 (Duffy blood group))
- EMCN (endomucin)
- PECAM1 (platelet and endothelial cell adhesion molecule 1)
- VWF (von Willebrand factor)
